Organism: Homo sapiens
Source: ChEA3, ReMap ChIP-seq library
Content: genes near the strongest ChIP-seq peaks of the factor, merged over experiments

Putative targets (1452):
RNU7-195P, FKBP5, C1orf116, PFKFB2, ARMC12, MT-TG, MT-ND3, MT-TR, MT-ND4L, MT-CO3, MT-ND4, MT-ATP6, MT-ATP8, MT-TK, MT-CO2, MT-TD, MT-TS1, MT-TH, MT-TS2, MT-TL2, MT-ND5, MT-CO1, MT-TY, MT-TC, MT-TN,
MT-TA, MT-TW, MT-ND2, MT-TM, MT-TQ, MT-TI, MT-ND1, MT-TL1, MT-ND6, MT-TE, MT-CYB, MT-RNR2, MT-TV, HERC3, MT-TT, MT-RNR1, MT-TF, FASN, MT-TP, KLK2, TMPRSS2, RNU6-450P, KLK3, MIR21, GRHL2,
EHF, PRR34, MIR5581, MIRLET7BHG, PRR34-AS1, RNU6-392P, THRAP3, ABHD2, TNK2-AS1, NEAT1, MIR4714, RN7SKP244, UQCC2, RN7SL277P, RN7SL563P, PKP1, DRAIC, MIR6732, MIR7844, MIR3619, RASSF3, AHNAK, MIR1302-4, YOD1, LINC00899,
TNK2, RNU6-128P, EPB41L4B, IQGAP2, UAP1, CLDN8, LINC00880, MIR4505, RNU6-588P, PRDM1, PYGB, IP6K3, ODC1, MIR4429, ADD3, MIR548C, ZC3H12A, LITATS1, SNORD104, SNHG25, SNORA50C, SNORA80B, MIR4450, MIR6747, NIBAN2,
LINC01802, ERN1, MIR612, TSKU, NHERF1, MIR3615, MIR5700, RN7SL30P, PRKCD, SLC19A2, ZMYND8, DHCR24, EEF1G, RAPGEF5, RFESD, MAT2A, DDIT4, LINC00307, HGD, MIR6822, MALAT1, MIR6829, TM4SF1-AS1, TM4SF1, ADD3-AS1,
DDIT4-AS1, DNAJC5B, NFKBIA, EEF2K, PLEKHF2, EDN2, LINC02692, PPP1R15B, ABCC5-AS1, TLE3, LINC01762, LINC01093, ALOX15B, MEAF6, KLK15, DCST1, DCST2, COLCA1, MIDN, RPLP1, IRF2BPL, CBR3-AS1, MRPS18A, PTGDS, ZBTB7B,
ZNF652, CHKA, LINC00160, NDRG1, MLPH, CBX4, TRAF1, LCNL1, HOXC4, HOXC8, LINC02288, MAPK10, CSRNP1, PTPN13, ADGRG6, TNFSF11, PDK4, CIRBP, TPRN, FBXL16, TMEM203, NDOR1, RCBTB1, FLNB, RNU6-862P,
MIR5691, DCST1-AS1, ATP5F1D, SSNA1, ANAPC2, RN7SL297P, RNA5SP84, RNU2-13P, NUDT9, RNF224, LINC01978, DUBR, SEMA4B, DOP1B, LINC00882, RNA5SP85, KLF9, RNU7-107P, MIR1204, SLC34A3, RNA5SP45, PPM1H, METRN, CYSRT1, MIR1208,
WDR24, LINC01818, AFMID, PVT1, TK1, ALDH1A3, RN7SL346P, RNF208, SPDEF, MIR4669, GDF15, LRRK1, JMJD8, PAG1, LINC01977, HOXC-AS1, RN7SL473P, TM7SF2, MIR3189, NAT9, BLOC1S4, SLC38A12, RHOB, CALML5, CALML3,
MBOAT2, STUB1, F5, RN7SL600P, LINC01979, COBLL1, CALML3-AS1, PIM3, ADAM15, SLC36A1, BAIAP2, PAXX, CCNL1, ANTKMT, CTDNEP1, ADRB2, LINC02541, BIRC5, MESP2, BAIAP2-DT, PDE6A, STOM, ELP5, STEAP2-AS1, POU2AF3,
RNU6-1008P, ANK3, RNU6-951P, SNORA59A, TRAF4, TUBB4B, THSD4, MIR6821, C6orf132, KLF6, TUT1, MRFAP1L1, PER1, RHBDL1, CITED2, CBARP, GNA12, HOXA10-AS, MIR196B, DEGS1, AGR2, USP3, SNORA60, HOXA9, ZNHIT2,
TLE1, CSNK1D, SLC45A3, HOXC-AS2, DPP4, RNU6-993P, LCN12, LXN, ELL2, MIR6811, SNORA71E, RN7SL636P, RNU6-952P, ZNF589, MIR3934, TOR4A, LDLRAD3, LINC01779, CANT1, EFNA1, B3GNT6, LENEP, RNA5SP40, TIPARP-AS1, NPDC1,
PRR15L, TMEM210, MIA3, NELFB, CCDC40, NT5DC3, MLXIP, TBC1D16, STPG3-AS1, GALK1, BIRC3, CIMIP2A, RHOT2, OTULINL, LINC00222, ACSL5, TIPARP, SNHG11, KAT6B, STPG3, MIRLET7A3, HOXC9, MIDEAS, GUCY1A1, HOXA7,
ENTPD2, CCDC186, LRRC8A, MIR2110, TDRD1, RNU6-1336P, GABARAP, KYAT1, HAGHL, CCDC78, CT62, TMEM87A, LINC01970, ADAMTSL4-AS1, MIR378G, CLIC3, LINC01426, GANC, MIOS, RN7SKP223, ZBTB16, RN7SL237P, MESP1, RNU6-564P, UTRN,
ABCC5, TES, MRPL49, FBXO32, MIR4763, DNAH5, TTC6, LRRC26, TRIM63, RNU4-18P, MIRLET7B, CXADR, FAU, ADARB1, RALGAPB, FOXA1, RNF215, JRK, CIRBP-AS1, RN7SL706P, ERRFI1, RNU6-886P, TM9SF3, TXNIP, B4GALT1-AS1,
FOS, PHF23, KRT7, DCAF6, HOXA10, MIR3621, LINC00567, ARRB1, HMGCS2, CAMP, FBXO38, ABLIM3, B4GALT1, FUT7, LINC00877, SLC50A1, HOXA3, NRARP, PLEKHF1, SLC38A2, WDR90, TERF2, RNU1-38P, PBOV1, ASAH1,
ABCA2, MPC2, PLCB1, HSD11B2, RN7SL607P, VAMP2, LINC02908, TP53INP1, ABCC11, LINC01714, LINC03042, SNORD125, PRRC2B, LGI1, MIR326, RFT1, CAPN2, NT5DC1, C8G, RGMB-AS1, CTXN3, HEXIM1, MIR196A2, HOXA6, TPM1-AS,
NSMAF, RNU7-54P, CARTPT, CYTH3, LINC02137, ZNF217, GOLPH3, MRPS23, BCL6, THBS1, SULT2B1, PITPNC1, BTG2, BTG2-DT, MIR6076, TRIB3, TSC2, FBXW5, TMEM245, GPRC5A, GPT2, NTHL1, KNSTRN, RNA5SP397, C1QTNF1,
CARMIL1, SLC26A2, TMEM78, S100P, CHRNA2, HOXC6, LRRC25, MTARC1, EFNA4, DISP2, CLDN7, ASPH, MIR4470, MIR4257, LINC02067, TRIT1, ABALON, MCRIP2, LINC01353, TRIM14, ITPRIP, RNU6-1211P, METTL26, RNA5SP209, SBF2,
CDH26, LRIG1, MIR4738, FAM110B, LINC01554, UNK, PPP6R3, RN7SKP85, DVL2, QSOX1, RN7SL869P, IRF2BP2, NEK10, MIR6883, CRACR2B, WIPI1, YTHDF1, LONP2, PTPN1, IL17REL, WFIKKN1, SH2D4A, ABHD11, ANXA2, C9orf152,
CAP1, PRNCR1, ADM, PHGR1, PEDS1-UBE2V1, HOXA11-AS, ABCB5, PEDS1, CCDC85C, PNPLA2, OTUD7B, GRPR, DUS1L, ACADL, DNAAF2, FRMD8, HEXIM2, RNU6-492P, KDM4B, MTFP1, NHERF2, HOXA11, SLC25A33, MCL1, SH2D6,
CDK5RAP3, KIAA0232, H3-3B, REEP4, CAPG, FURIN, UBC, RNU6-608P, NFIX, RNU1-7P, HOXC5, CST9, CD55, SCARB2, SLC26A3, ACSS1, FLAD1, FAM47E, ADAMTSL4, ZP1, CHIT1, LINC02489, RAB20, C20orf144, TNRC18,
MIR4269, PDE8B, RNU6-145P, LINC02481, ALDH3A2, DPM3, KRT19, TLCD1, PPP1R3D, AMPD3, ARMC7, MOGAT2, RNU6-1079P, MIR620, TRIM35, UPK2, MIR5188, LINC00396, PTK2B, TFPI, ZBTB24, PIPOX, MIR135A2, ITPRIPL2, PLEKHA6,
PPFIBP2, BCL9L, CALM2, RNU6-537P, LINC01688, ELF3-AS1, FAM174C, SNORA52, RN7SL163P, LINC00592, ZFYVE19, RNU7-13P, LINC00964, LINC02874, SEC14L2, RASL10A, ADIG, PLPP3, TEX36, CD151, PSCA, NAIF1, SLC25A25, RGMB, PRKAA2,
BICDL3P, LINC02038, KLK4, LINC01303, RN7SL131P, C1QTNF1-AS1, DNAJC17, MIR615, CFAP69, OVAAL, ERLNC1, BCL2L1, PIDD1, RPLP2, RN7SL35P, WASHC3, TNRC6B, LRCH1, PIEZO1, PLAAT3, YWHAQ, MIR6777, MRPL58, MIR33B, SPESP1,
MAP7, SLC25A45, GATM, AFG2B, GALNT18, TFEB, HOXA5, RN7SL820P, SOX13, MIR6751, TOP6BL, RNU6-532P, LINC00111, TPM1, SDC4, PHF12, LINC01883, SIPA1L2, RNU2-36P, NEK8, RASEF, PLEKHH1, LINC01594, SLC25A13, ACTL10,
CYGB, ARHGAP40, RIC8B, ANP32A, ZBTB25, MYOSLID, MIR3149, ST3GAL1, GRHL1, LMCD1, SC5D, CIAO3, ENPP3, CBR3, RNA5SP110, HOXC-AS3, OSBPL9, SEL1L, TMEM229B, SLC38A10, GRAMD2B, PNPO, IL20RA, NPR2, HR,
SP2-AS1, SLC26A9, GHR, MBD2, MED23, CREB3L1, HMGCR, HNRNPL, MIR4492, LINC02101, RN7SL265P, MIR4258, MIR6843, ELK4, HOXC10, LIMD1, ATL1, KMT5A, PMEPA1, EFNA3, LEO1, BHLHE40-AS1, TRIB1, RAB4A, MIR635,
PACSIN2, ZBTB1, C1orf21, MSMP, PRAG1, SLC25A36, MIR5094, SNORD118, ZC3HAV1, PKD1L1-AS1, KRT15, MTOR-AS1, GUCA1A, CKS1B, MLLT3, NKILA, MIR629, RNU11-6P, MIR5684, LGALS3, SHC1, ETNK2, LINC01509, EGFR, PRPF19,
RNU6-487P, EPHX1, MIR661, MPZL1, SLCO4A1, LINC00881, JAK1, CYB5B, SAPCD2, BHLHE40, LINC01695, SRSF5, SLC16A6, SCGN, RNU4ATAC15P, ELF3, LINC00161, PICALM, RNA5SP211, RN7SL219P, CRIP2, SS18L2, GALNT3, SNX31, ARHGEF38-IT1,
NT5C, SPATA2, RNU6-1234P, ATAD2, LINC00336, MIR1469, CHRM3-AS1, SLC30A4, STEAP4, RNU7-174P, SALRNA1, NTAQ1, JUNB, STK39, MIR8066, EEIG1, HERC4, HJV, SUCO, LINC02343, RUNDC1, PTGES3L-AARSD1, ATXN1, PTGES3L, SNORD4B,
CACNG4, RN7SL288P, NHSL3, SNHG17, AQP3, RNU6-961P, RNU7-160P, GGCT, ANPEP, RN7SL251P, HMGXB3, CCDST, SNHG16, DIDO1, LINC01602, SNORD42A, RNU6-1051P, SPTBN2, RNU6-1035P, GID8, MIR4312, IRS2, RNU6-362P, MICAL1, ATOH8,
RN7SKP289, RN7SL140P, KCTD2, RORA-AS1, ICE2, DDC-AS1, LINC00895, MIR141, MIR200C, C15orf62, MIR200CHG, INTS12, RNU6-364P, SFTPC, TBC1D1, TNFSF10, PGC, NPW, LINC00681, LGI3, MBOAT1, TENT5C, SCARNA12, ZNF598, SNORA37,
CMAHP, LINC00399, SORL1, EPN1, GSG1, LINC01450, GADD45B, RNU7-181P, RN7SL688P, AK4, RHOU, APMAP, RIPK4, MIR3936, LINC02015, GAS2L1, RN7SKP185, ECE1, TMEM107, RAB40C, TIGD6, FBXL14, LAMA3, UGCG, MTA2,
BAHCC1, HES1, FAM217B, RNU2-11P, MIR6787, IL6R-AS1, SYCP2, VEGFA, COL4A2-AS1, SNORD1C, MIR3978, SLC36A4, SLC48A1, PHB2, CHSY1, SNORD4A, EMG1, KRTAP19-7, CPT1A, RHOBTB3, TMC6, MIR618, RN7SL215P, CYB5A, TMTC2,
PDLIM5, FBRSL1, SRP9, PRCD, MIR4491, SNORA70E, TMBIM1, SNORA71D, CLU, GAMT, PAK4, KLC1, LATS2-AS1, MIR4740, KLF4, TRMT61A, RNU6-435P, RN7SL363P, SYVN1, CRIP1, MIR1827, FKBP2, KCNN2, LINC00963, LUADT1,
NVL, NPNT, RNU6-958P, BCAP29, BAG5, DEGS2, ATP11B, ELOVL7, SLC22A5, COA8, ACSS3, TMEM268, SNORA11B, RHPN2, MIR3936HG, RNU6-769P, DAPL1, TRGC2, OTOR, SNORD63, PPP1R14B, GGCX, VAMP8, PLEC, ADCY10,
ANKRD29, TXNRD1, EZR-AS1, TUFT1, SLC25A22, MIR148A, GSTO2, RNU6-715P, SDC1, RNU2-71P, KRT2, HILPDA, LINC00322, SNORA80D, RNU6-1092P, PDIA5, KLK1, ARID1A, PPP1CB, DAZAP1, LINC01154, LINC02289, POLI, MOB3B, LBR,
RNU4-9P, RNU4ATAC14P, SNORD63B, LINC01549, FNDC11, RWDD2A, STK3, SRMS, TRIM33, RNU6-1301P, MIR3163, MIR193A, CDR2L, RNU6ATAC7P, FOXO3, CPNE4, IL6R, APTR, PANO1, RSBN1L, LDAH, IFRD1, FAM174B, PDCD4, PGM3,
SPATA6L, SLAIN2, SYNGR2, PLPP6, MIR6773, TEX38, LINC02292, JUN, MIR4482, NXPH3, LTBR, RN7SL672P, KRT7-AS, EXOSC4, RNU4-71P, JUN-DT, SPARCL1, MARK2, SNORA74B, POLR2L, CEP350, SNORD1B, RNA5SP197, DSTN, PALS1,
MACC1-AS1, APP, MIR6847, TPRG1-AS1, CCDC9B, LGALS8, OSR2, SKI, OSBPL2, LINC00482, IREB2, FBXW2, TSPAN4, VDAC1, AAK1, MIR554, RN7SL12P, BFSP1, PDCD4-AS1, CATSPERH, SLC16A5, TPRG1, PLCB3, VPS51, DNASE1L2,
CASD1, MIR6753, RNU6-772P, CASC8, SNORD42B, EZR, MIR5194, EPB41L1, ADI1, CYB5R3, PSMD12, TRGJ2, VEGFB, ANKH, ZNF697, IVD, SNORD1A, RNU4-86P, MIR4455, LINC01160, MIR378H, RN7SKP299, COX10-DT, COX10, GPAA1,
RN7SKP69, HRH3, NECAB3, FRY-AS1, ANKRD40, MIR29B2CHG, ANKRD61, ZDHHC1, CLMN, CTBP2, NDUFC2, CYP4F8, EVL, MIR4530, PTPRJ-AS1, DNASE2B, NDUFC2-KCTD14, RN7SKP126, MIR6510, ITPR3, CKB, ECH1, KRTAP22-2, RNU4-68P, C2orf76,
DNAJC4, GPR21, RN7SKP147, RSPH1, RN7SKP23, DBI, ENOX1-AS1, PHF19, LIN7A, TEDC1, PTPN14, SP6, MYPN, GUCA2A, PIAS1, COL18A1-AS1, CGN, WNK1, RPL27, HELZ2, FADS1, ESRP2, PCTP, SLC37A1, IGF1R,
CDKN1A, C18orf15, ATPAF1, KLHDC8A, MAP1B, AGAP1-IT1, TBXAS1, SPOCK2, EFCAB14-AS1, FOXN3-AS1, NR2F2-AS1, EXPH5, ST6GALNAC1, ROS1, EDN1, RNU6-1328P, RN7SL630P, MKNK2, TMEM100, PIGC, MIR29B2, IFNK, TRGJP2, SCNN1A, RN7SL573P,
PLEKHG2, PRKCA, TCIM, ARHGAP26-AS1, MIR324, ABCD3, ZFP36, PEX10, PTK6, EPHX2, LY6K, CDO1, ATP7B, HIPK2, AGPAT2, RGP1, GSTK1, LINC02268, NADK2, GBA2, RN7SL391P, RPL23A, METTL27, PYGO2, RNA5SP146,
ALG11, GAA, LINC02324, ELOVL2-AS1, MIR29C, RNU6-227P, TBC1D9B, LPP-AS1, KRT86, MIR6740, LINC01363, TFF2, MIR6887, LNX2, ELOVL2, TMIGD1, RNA5SP285, LINC02412, RNU6-1304P, ALDH3B2, AKR1B1, PANDAR, RNU6-240P, CASTOR1, GCHFR,
NRSN2-AS1, MIR4725, MACROD1, UAP1L1, LURAP1L-AS1, LINC-PINT, E4F1, SBSPON, EDRF1, MIR365B, LINC02389, MKLN1, RNU6-990P, TNFRSF1A, DUSP6, KRABD1, RNU7-23P, POLR1D, CREB3L4, HSPA9, MT2A, ZCCHC2, RNU6-806P, RNU6-11P, GLI3,
SLC39A1, MRPL21, IGHMBP2, TMED10, RN7SL308P, PTGDR2, TMEM105, SAMD12-AS1, GGT1, TRPT1, ECI1, GPR137, IER5, RN7SL329P, NR2F2, LINC02099, MIR342, MIR151B, LINC01983, NUDT22, RNU6-399P, HEPACAM2, SLC38A1, LINC00589, VWA2,
MIR603, BIRC2, LINC02122, SP2, CDON, SRP14-DT, TCAP, DEFB132, CFAP58-DT, SRP14, RNU6-742P, ZPLD1, RN7SL674P, TAF15, S100A11, PNMT, CFAP58, RNU6-157P, COG1, MIR1249, XBP1, RNF130, GNB1, RNA5SP44, MCM7,
MERTK, AP4M1, SNORA71C, SACK1C, MIR3193, BFSP2-AS1, OPLAH, GADD45G, MEF2A, HID1, GASK1B-AS1, TNS3, TMC8, SULT1C3, SLC25A29, AMACR, TMEM235, KAT2B, COL9A3, SNRPB2, LINC00365, BCL10, RAB34, ID1, PDE9A,
KRTAP6-3, PTPN6, MIR345, PYGL, RNA5SP483, BMP1, SLC16A3, LINC01620, MIR3161, LGALS8-AS1, KCTD3, RAB11FIP1, ATP5PD, LUC7L2, SLC10A6, RNU6-818P, HAPLN2, CSGALNACT1, STK11, LINC00184, LINC01451, FMC1, RN7SL659P, ARHGEF38, AHCYL1,
FMC1-LUC7L2, TIGD3, SAMD12, IMPDH1, PRDX2, CXCL1, NRP1, CTBP1-AS, JTB, THYN1, ACAD8, SPON2, RPUSD4, MIR4296, EEPD1, COX4I2, LONRF1, FIGNL1, TMEM109, NRSN2, PC, BCAS1, RNU6-922P, RNU6-108P, LINC01273,
PDIK1L, FXYD1, RHAG, MTNAP1, MAB21L3, TGM4, HOXA4, GLUL, MT1E, GASK1B, LIMCH1, CEND1, CDC42BPB, FFAR2, ZNF740, DNAH8, PLCD3, MIR28, MIR3175, GET4, LINC02457, CD9, LINC01132, NOD1, CHAC1,
ATP5MGL, SIRAL1, DNAH12, TMEM60, RNU6-1098P, CSAD, LINC01220, WNT7B, TLR9, LINC00974, U2AF2, UBE2N, NAALADL2-AS3, LINC02068, LINC01358, HOPX, ADAM7, MIR5197, FAT1, CCND1, CENPN, RNU6-42P, PHTF2, RN7SL126P, PTGER4,
TACR2, TNFAIP8, ACSL3, ADSS1, CSRP2, MIR4761, OGDH, LIFR, FES, MTUS1, CHD2, LRRC75B, CCDC192, LINC00525, HID1-AS1, ADAM9, TRGC1, RNU6-78P, TM2D2, AIMP2, LMAN1L, HOXA-AS3, HMX2, LINC01280, MKLN1-AS,
SLC43A1, NEBL, NEBL-AS1, SPRED2, MTARC2, PMS2, RNU6ATAC31P, KIAA0087, RNU7-1, LINC00511, RNU6-708P, DIPK1B, TTC39C, CDK3, ACKR2, HSPA4, ADRB1, CNOT8, TSPAN15, RNASE11, GUCD1, CRTC1, SCYL1, SNRPD3, SREBF1,
MIR561, MAP4K5, SMYD3-IT1, HIGD1A, SLC17A9, LNPEP, ACBD4, LINC00479, LINC01990, PUM2, MYCBP2-AS1, TMEM123, PPP1R14D, ISG20, RN7SL342P, DHRS7, MRTFB, SIX1, PHB1, RGS8, SBNO2, RNU6-1213P, NR2F1, MIR6737, LINC01504,
C4orf51, RNA5SP192

Transcription factor: AR (androgen receptor)
